Organism: Gallus gallus
Source: Gene Ontology annotations
Aspect: biological process
Evidence codes: IBA biological aspect of ancestor; IEA electronic annotation; ISS sequence or structural similarity

Genes annotated directly (3):
- SUV39H2 (suppressor of variegation 3-9 homolog 2): involved in, ISS; IEA
- G2E3 (G2/M-phase specific E3 ubiquitin protein ligase): involved in, IEA; ISS
- SPTY2D1 (SPT2 chromatin protein domain containing 1): involved in, ISS; IEA

Genes annotated directly: involved in, IBA (32):
- MACROH2A2 (macroH2A.2 histone)
- SMARCA2 (SWI/SNF related, matrix associated, actin dependent regulator of chromatin, subfamily a, member 2)
- H2AFYMACROH2A1 (macroH2A.1 histone)
- SMARCAD1 (SWI/SNF-related, matrix-associated actin-dependent regulator of chromatin, subfamily a, containing DEAD/H box 1)
- SMARCA4 (SWI/SNF related, matrix associated, actin dependent regulator of chromatin, subfamily a, member 4)
- LMNA (lamin A/C)
- H2AZ2 (H2A.Z variant histone 2)
- A0A8V0YVZ5
- BAP1 (BRCA1 associated protein 1)
- EED (embryonic ectoderm development)
- P02263
- H2AFB2 (H2A histone FB2)
- H2AC39 (H2A clustered histone 39)
- F1P5G5
- LMNB2 (lamin B2)
- EZH1 (enhancer of zeste 1 polycomb repressive complex 2 subunit)
- A0A8V0YF45
- H2AX (H2A.X variant histone)
- BAZ2B (bromodomain adjacent to zinc finger domain 2B)
- HDAC8 (histone deacetylase 8)
- BAZ2A (bromodomain adjacent to zinc finger domain 2A)
- H2AZ1 (H2A.Z variant histone 1)
- A0A8V0YH91
- LMNAL (lamin A/C like)
- P35062
- HDAC1 (histone deacetylase 1)
- RSF1 (remodeling and spacing factor 1)
- H2A2BL (H2A histone 2BL)
- SMARCA1 (SWI/SNF related, matrix associated, actin dependent regulator of chromatin, subfamily a, member 1)
- LMNB1 (lamin B1)
- KMT5A (lysine methyltransferase 5A)
- A0A8V0YLZ9

Genes annotated directly: involved in, IEA (7):
RB1 UHRF1 KMT2D SIN3A DOT1L SIRT1 H1-0

Genes annotated directly: involved in, IBA; IEA (6):
CBX1, HDAC2, CBX5, SMARCA5, BAHD1, CBX3

Further genes annotated to more specific terms (37):
BEND3, TDRD5, MBD3, JARID2, TASOR, SETDB1, ZNFX1, A0A8V0YYC6, SMYD5, MBD2, KDM5A, UBR5, PPM1D, MAEL, SUZ12, PPHLN1, DNMT3A, PIWIL1, FKBP6, TRIM28, TDRD1, MPHOSPH8, A0A8V0XAB0, HNRNPU, DNMT1,
SIRT2, ARB2A, HAT1, FAM172BP, MORC1, NRDE2, ATF7IP, TDRD3, RIF1, ATRX, TNRC18, TDRD9

GO term: heterochromatin formation
An epigenetic gene silencing mechanism in which chromatin is compacted into heterochromatin, resulting in a chromatin conformation refractory to transcription. This process starts with heterochromatin nucleation, its spreading, and ends with heterochromatin boundary formation.
Identifier: GO:0031507
Synonyms: chromatin silencing; chromatin-mediated silencing; establishment of heterochromatin architecture; heterochromatin assembly
Parent terms: is a cellular component assembly; is a negative regulation of gene expression, epigenetic; is a heterochromatin organization
Child terms with annotated genes: regulatory ncRNA-mediated heterochromatin formation (14); heterochromatin boundary formation (1); facultative heterochromatin formation (8); constitutive heterochromatin formation (31)
